Disease: Hypotrichosis
Species: Homo sapiens
Database: Comparative Toxicogenomics Database
Identifier: MESH:D007039

Marker or mechanism genes (6):
- KRT71 (keratin 71): OMIM 615896
- SNRPE (small nuclear ribonucleoprotein polypeptide E): OMIM 615059
- LIPH (lipase H): PMID 23066499
- KRT74 (keratin 74): OMIM 613981
- RPL21 (ribosomal protein L21): OMIM 615885
- LPAR6 (lysophosphatidic acid receptor 6): PMID 18297072
